protein-lysine N-methyltransferase activity
Macaca mulatta, Gene Ontology annotations

Catalysis of the transfer of a methyl group from S-adenosyl-L-methionine to the epsilon-amino group of a lysine residue in a protein substrate.

Identifier: GO:0016279
Synonyms: protein (lysine) methyltransferase activity; protein lysine methylase activity
Parent terms: is a protein methyltransferase activity; is a lysine N-methyltransferase activity
Child terms with annotated genes: calmodulin-lysine N-methyltransferase activity (1); histone H3K79 methyltransferase activity (1); histone H4K20 methyltransferase activity (7); histone H3K4 methyltransferase activity (17); histone H3K9 methyltransferase activity (11); histone H3K36 methyltransferase activity (11); histone H3K27 methyltransferase activity (5); histone H3K56 methyltransferase activity (1); histone H4K12 methyltransferase activity (1)
Aspect: molecular function
Evidence codes: IBA biological aspect of ancestor; IEA electronic annotation

Genes annotated directly (3):
- EEF2KMT (eukaryotic elongation factor 2 lysine methyltransferase): enables, IBA
- METTL21A (methyltransferase 21A, HSPA lysine): enables, IBA
- SETD3 (SET domain containing 3, actin N3(tau)-histidine methyltransferase): enables, IBA

Genes annotated directly: enables, IEA (17):
- SETMAR (SET domain and mariner transposase fusion gene)
- EEF1AKMT3 (EEF1A lysine methyltransferase 3)
- SETD2 (SET domain containing 2, histone lysine methyltransferase)
- KMT5B (lysine methyltransferase 5B)
- EHMT2 (euchromatic histone lysine methyltransferase 2)
- METTL21C (methyltransferase 21C, AARS1 lysine)
- SMYD2 (SET and MYND domain containing 2)
- SMYD5 (SMYD family member 5)
- EZH2 (enhancer of zeste 2 polycomb repressive complex 2 subunit)
- EZH1 (enhancer of zeste 1 polycomb repressive complex 2 subunit)
- EHMT1 (euchromatic histone lysine methyltransferase 1)
- SMYD4 (SET and MYND domain containing 4)
- SETD4 (SET domain containing 4)
- KMT5A (lysine methyltransferase 5A)
- METTL22 (methyltransferase 22, Kin17 lysine)
- ASH1L (ASH1 like histone lysine methyltransferase)
- SUV39H1 (SUV39H1 histone lysine methyltransferase)

Genes annotated directly: enables, IBA; IEA (4):
EEF1AKMT2, METTL13, CSKMT, ANTKMT

Genes annotated directly: enables, IEA; IBA (6):
SETD7, ETFBKMT, VCPKMT, SETD6, ATPSCKMT, EEF1AKMT1

Further genes annotated to more specific terms (27):
JARID2 KMT5C HEMK2 PRDM6 SETDB1 SETDB2 NSD1 PRDM9 KMT2C NSD2 SMYD1 SETBP1 SUV39H2 PRDM16 PRDM2 DOT1L SETD1A SETD5 KMT2B KMT2A NSD3 SETD1B TP53BP1 CAMKMT SMYD3
KMT2D PRDM8
